Organism: Danio rerio
Source: ZFIN single-gene phenotypes, by affected structure or process
Aspect: biological process

Genes whose perturbation gives this phenotype (2):
- stil: (disrupted) stil<cz65/cz65> (AB) ZDB-PUB-070629-19; (disrupted) stil<cz299/cz299> (AB) ZDB-PUB-070629-19
- top2a (DNA topoisomerase II alpha): (disrupted) top2a<cz4/cz4> (AB) ZDB-PUB-090424-16

Further genes annotated to more specific terms (3):
ewsr1a, pdcd2, plk1

Phenotype: spindle assembly
The aggregation, arrangement and bonding together of a set of components to form the spindle, the array of microtubules and associated molecules that serves to move duplicated chromosomes apart.
Identifier: GO:0051225
Synonyms: bipolar spindle biosynthesis; bipolar spindle formation; spindle biosynthesis; spindle formation
Parent terms: is a spindle organization; is a membraneless organelle assembly; part of chromosome segregation
Child terms with annotated genes: spindle midzone assembly (1); mitotic spindle assembly (3)
